microRNA set: Vps26a
Species: Mus musculus
Database: miEAA, miRTarBase mature

microRNAs (9):
mmu-miR-1199-5p, mmu-miR-26a-5p, mmu-miR-302c-3p, mmu-miR-361-5p, mmu-miR-3965, mmu-miR-466f-3p, mmu-miR-467f, mmu-miR-669f-3p, mmu-miR-703
